Organism: Homo sapiens
Source: miEAA, miRTarBase mature

microRNAs (28):
hsa-miR-122b-5p, hsa-miR-1277-5p, hsa-miR-128-3p, hsa-miR-142-3p, hsa-miR-190a-3p, hsa-miR-3065-5p, hsa-miR-337-5p, hsa-miR-4436a, hsa-miR-452-3p, hsa-miR-4700-3p, hsa-miR-4742-3p, hsa-miR-495-3p, hsa-miR-496, hsa-miR-5000-3p, hsa-miR-5011-5p, hsa-miR-505-3p, hsa-miR-505-5p, hsa-miR-548v, hsa-miR-5683, hsa-miR-5688, hsa-miR-5692b, hsa-miR-5692c, hsa-miR-574-5p, hsa-miR-648, hsa-miR-6827-5p,
hsa-miR-6867-5p, hsa-miR-7159-5p, hsa-miR-877-3p

microRNA set: NCK2
